Relations of Homo sapiens GPANK1 in MSigDB transcription factor motif sets, through Pathway Commons

GPANK1 has its expression controlled by ELK1; ETS1; GABPA; GABPB1; GABPB2; MAZ; NR3C1; NRF1; RUNX2.